# base-excision repair (GO:0006284)

Organism: Mus musculus
Source: miEAA, GO Annotations indirect mature

microRNAs (62):
mmu-let-7a-5p mmu-let-7b-5p mmu-miR-10a-5p mmu-miR-10b-5p mmu-miR-1192 mmu-miR-1195 mmu-miR-1199-5p mmu-miR-1306-5p mmu-miR-142a-3p mmu-miR-17-5p mmu-miR-1896 mmu-miR-1946a mmu-miR-1955-5p mmu-miR-196a-5p mmu-miR-19b-3p mmu-miR-203-3p mmu-miR-212-3p mmu-miR-216a-5p mmu-miR-216b-5p mmu-miR-26a-5p mmu-miR-290a-5p mmu-miR-292a-5p mmu-miR-298-5p mmu-miR-301b-3p mmu-miR-3065-5p
mmu-miR-3082-5p mmu-miR-3089-5p mmu-miR-3108-5p mmu-miR-329-3p mmu-miR-33-5p mmu-miR-339-5p mmu-miR-3470a mmu-miR-3473c mmu-miR-362-3p mmu-miR-362-5p mmu-miR-378a-3p mmu-miR-425-5p mmu-miR-452-3p mmu-miR-466b-5p mmu-miR-466c-5p mmu-miR-466d-5p mmu-miR-466f-3p mmu-miR-466h-5p mmu-miR-466i-5p mmu-miR-466j mmu-miR-466k mmu-miR-466l-5p mmu-miR-466m-5p mmu-miR-466n-5p mmu-miR-466o-5p
mmu-miR-466q mmu-miR-495-3p mmu-miR-5104 mmu-miR-546 mmu-miR-665-3p mmu-miR-669m-5p mmu-miR-706 mmu-miR-709 mmu-miR-7a-5p mmu-miR-804 mmu-miR-871-5p mmu-miR-876-5p
